Lupinus angustifolius: curated Gene Ontology annotations
Source: UniProt-GOA
Evidence codes: EXP inferred from experiment; IDA direct assay; IMP mutant phenotype; ISS sequence or structural similarity

3-cyanoalanine hydratase activity (molecular function, GO:0047558)
- NIT4B (Bifunctional nitrilase/nitrile hydratase NIT4B): enables, IDA PMID:16786295
- NIT4A (Bifunctional nitrilase/nitrile hydratase NIT4A): enables, IDA PMID:16786295

L-aspartate:2-oxoglutarate transaminase activity (molecular function, GO:0004069)
- P26563 (Aspartate aminotransferase P2, mitochondrial): enables, ISS

acetyltransferase activity (molecular function, GO:0016407)
- TanjilG_21586 (Tetrahydroanabasine acetyltransferase): enables, IMP PMID:37540741

cyanoalanine nitrilase activity (molecular function, GO:0047427)
- NIT4B: enables, IDA PMID:16786295
- NIT4A: enables, IDA PMID:16786295

2-oxoglutarate metabolic process (biological process, GO:0006103)
- P26563: involved in, ISS

alkaloid biosynthetic process (biological process, GO:0009821)
- TanjilG_21586: involved in, IMP PMID:37540741

aspartate metabolic process (biological process, GO:0006531)
- P26563: involved in, ISS

cyanide catabolic process (biological process, GO:0019500)
- NIT4B: involved in, IDA PMID:16786295
- NIT4A: involved in, IDA PMID:16786295

detoxification of nitrogen compound (biological process, GO:0051410)
- NIT4B: involved in, IDA PMID:16786295
- NIT4A: involved in, IDA PMID:16786295

glutamate metabolic process (biological process, GO:0006536)
- P26563: involved in, ISS

cytoplasm (cellular component, GO:0005737)
- NBCL (BTB/POZ domain and ankyrin repeat-containing protein NBCL): located in, ISS

endoplasmic reticulum (cellular component, GO:0005783)
- TanjilG_23180 (Conglutin delta 2): located in, EXP PMID:2103479
- TanjilG_06295 (Conglutin delta 1): located in, ISS
- F5B8X0 (Conglutin delta 3): located in, ISS
- TanjilG_11789 (Conglutin delta 4): located in, ISS

mitochondrion (cellular component, GO:0005739)
- P26563: located in, ISS

nucleus (cellular component, GO:0005634)
- NBCL: located in, ISS

plasma membrane (cellular component, GO:0005886)
- NBCL: located in, ISS
